Organism: Bos taurus
Source: Gene Ontology annotations
Aspect: molecular function
Evidence codes: IBA biological aspect of ancestor

Genes annotated directly (1):
- RTBDN (retbindin): enables, IBA

GO term: riboflavin binding
Binding to riboflavin.
Identifier: GO:1902444
Parent terms: is a anion binding; is a heterocyclic compound binding
